Transcription factor: KIN (Kin17 DNA and RNA binding protein)
Species: Homo sapiens
Database: ChEA3 tissue library, circulatory
Content: genes co-expressed with the factor in samples of this tissue

Co-expressed genes (300):
USP8, ZNF26, YIPF4, ZC3H8, GMFB, FBXL18, C4orf36, NECTIN4-AS1, NWD1, ZNF383, GPR82, C5AR2, SLC13A5, C2orf92, SLC35E3, ZNF774, INTS6, ZNF793, FAM227A, MTO1, SGK3, ZNF506, RNF168, SPIB, GNRHR2,
POTEH, PLCE1, ZNF397, ADGRE2, SLC25A37, CTD-2206N4.4, ZNF440, CD47, SRGAP3, FER1L5, CACNA1D, RP11-44M6.3, LMOD3, FGD2, AC009060.1, SAG, AP4S1, CYP4F8, CHORDC1, DLEU1, SREK1, A2ML1, OPRM1, CLIP1, PPARA,
FOXP1, ZNF431, UBE2W, FAM221A, PTPN2, KRABD5, BTBD9, DNASE1, SIDT1, CNOT6L, AC073333.1, HLA-DQA1, SLC27A5, TERF1, HELB, CCDC200, HNRNPA1P54, TSPAN10, AC109486.1, HSPA4, KCNA2, FLVCR1, WFDC1, CCDC30, CFAP92,
SPN, RPS6KA5, GABPB2, SLC71A3P, ZNF283, NIBAN3, RRP15, NAIP, CATSPER2, TYW5, CDKL5, ATXN3, PTGR2, ZFP82, PCDH15, PDE11A, C12orf76, WHAMMP3, AC008914.1, ANXA13, RP11-33B1.1, RP11-153M7.3, ZNF430, GDPGP1, TPH1,
BBIP1, KIF6, ZG16, CFAP74, DMAC2L, SNX29P2, NEGR1, PARD6B, PDZD8, SLC14A2, KIAA2012, OR7D2, FAM153B, MGAT4C, CD84, SCIMP, IYD, SHOX, GRAMD4P3, CCDC66, GPR155, NPL, RPSAP48, NANOG, GSAP,
ZNF675, B3GALT5, ZNF829, MYO1F, PCDHA4, ODF2L, MCF2L2, PARP15, ACSM2B, MRPS17P1, HCAR1, ZNF556, SLCO2B1, RP11-1023L17.1, KLRD1, AL023806.1, THAP6, POLK, TEX9, PTBP2, ZNF419, NCKAP1L, DAPP1, PDE6A, HEPACAM,
ZNF554, TRIM52, MED28, TMEM161B, PFN1P2, MSX1, ZC3H11D, PRSS27, ZNF791, NDUFV3, OLA1P3, ZC3H12D, IKZF3, ZNF101, RP11-386I23.1, ALG13, KLHL33, STK3, KIR3DX1, RIPOR2, ACSBG1, RP11-551L14.4, C2CD3, PUS7L, ZNF708,
ABHD12B, RP11-229P13.2, CD226, NPIPB4, ZNF527, C15orf40, ZNF611, SLC35A3, ADCY2, SLC25A16, HLA-L, MGAT4EP, GREB1, STRIP2, YAF2, ZNF891, FTO, SSTR2, TUT4, GCSAML, TMEM213, IL10RA, PAPOLG, CCDC186, GLB1L3,
USP15, STAG2, CEBPZOS, GPATCH2L, AC079753.4, ZNF37BP, SLFN12L, L2HGDH, RP11-667K14.8, INO80D, CLEC4E, TCF23, HMGN2P46, CD38, ZNG1A, PLG, AGO3, METTL21A, GFI1B, CCDC7, RP11-420A21.1, UBXN2A, C3orf62, RP4-569D19.5, FAM169BP,
SHISAL2A, RP11-646I6.3, SPDYE16, CATSPERG, DHX36, ARHGAP15, CYB5R4, ZNF33A, ZNF546, CCNT2, GK5, ZBTB25, ARGFXP2, PGM5P2, ZNF382, RP11-308D16.2, MAGI2, SRSF6, SCLT1, CEP83, AP3B2, RP11-226E21.4, ACBD7, RP11-497H16.7, ZNF439,
TTC39B, AC008810.1, AL135745.1, CRLF3, SCAND2P, ZNF562, ZNF566, PARP8, CTD-2554C21.2, TRMT10B, TCEANC2, DPPA4, GUSBP3, FRA10AC1, CR1, CFAP221, CCDC102B, AKAP9, ZEB2, CLLU1, RHD, GSG1, ALG11, REL, SLC28A2,
CTC-281F24.3, SACK1F, SLC9A4, RP4-533D7.3, NPM1P40, PHC3, SMIM8, E2F5, HYCC2, RNF125, ZFP14, C2orf81, PLXNC1, PLXDC1, CYSLTR1, RASEF, NCALD, MLANA, LILRB4, EYS, UNC13C, ZNF844, FSD1L, AVIL, N4BP2L2
